SIX1 (SIX homeobox 1)
Homo sapiens, ChEA3 tissue library, osteoblast

Content: genes co-expressed with the factor in samples of this tissue

Co-expressed genes (300):
ZSCAN21, UBTD2, RDX, IGDCC4, SIX4, ZBED3, PIK3C2B, DESI2, PKDCC, GUCY1A1, PCDHB15, SEC14L1, ZBTB46, PFN2, WNT2B, PSAT1, MN1, FNBP1, GUCY1B1, GULP1, ASPN, SOWAHB, OLFML2B, ARHGAP23, TUBB2B,
PRSS35, SH3RF3, TMOD3, GNPAT, SLC1A4, PLEKHA1, TIA1, CTBP2, PRDM11, KBTBD7, WIPF1, ZBTB26, HECTD2, RP11-213G2.3, HS6ST1, ALCAM, MSX2, PTGER4, MYLK4, OMD, SEPTIN2, CD58, SLC38A1, MYLIP, ZFTA,
COMMD2, ZMYND11, CBX3P2, ZNF565, VPS36, PIWIL4, IMPACT, NACAD, RBMS1, AUTS2, ASNS, PRRX1, ADSS2, DPY19L4, KAZN, RP11-266L9.6, AC068134.10, ZNF664, FLRT3, FSTL1, DGKD, CYP27C1, INSYN1, PSD2, LAMA5,
ARL6IP5, SDC2, KRAS, ST3GAL5, METTL4, CYYR1, OCLM, PHGDH, TRMT13, SENP7, PRKD3, HTRA1, CEBPG, PGAP1, POT1, KIAA1217, TSEN15, ADGRL1, AP000619.5, GLI1, TCEA1, WASL, TCP10L, ATPSCKMT, CCDC121,
AMZ2P1, LSM14A, TAS2R10, TCF12, RNF150, LRRC39, PPP3CB, UBXN4, SLC35A5, RP11-795F19.5, ADAMTS3, RCBTB2, DUSP8, AZIN1, CCNI, PAFAH1B1, ADM2, H2BW2, RABGAP1, ZNF34, ATG4C, UNC5CL, RP11-835E18.4, TMEM125, ATP1B1,
MPP7, DNAH10OS, CUL3, FCF1P2, CTD-2027I19.2, STYXL2, SCCPDH, SLC6A9, IGF1R, LAPTM4A, SCML2P2, ZIC4, KRTAP5-2, CGGBP1, EFCAB10, DCAF10, NMNAT3, CDH12P2, NPR3, CDC50B, OLFML2A, SIX2, CAMK1D, CASP12, PCDHB14,
RAP1GDS1, TIAL1, GHR, KLF3, FNBP1L, PALM, POGLUT3, FHL1, SLC38A2, VEZF1, RAB30, SSPN, ZNF704, RP11-266L9.3, INPP5F, EFNA2, AASDHPPT, WASF2, FARP1, TSTD2, ST6GALNAC2, CXXC5, MMUT, ZIC1, PCDHGB7,
PLCL1, DNM3, ME1, ADNP, MTHFD1L, XPOT, CPE, C11orf87, KCND3, KCTD6, MTERF2, ZNF322, DKKL1, PCDHGA10, DPP8, DCLRE1A, DOK6, PDE8B, LRRC49, DRD1, AFF3, RP11-712B9.5, ROCK2, MMGT1, GORAB,
VAPB, KIF28P, SPSB4, PROSER2, ZBTB14, CYS1, LANCL1, VCPKMT, CDC42EP1, GNB4, ZNF146, ARHGAP17, KMT5B, KLHDC7B, DKK2, PABIR1, IL25, ACRBP, WARS1, NPAS3, FAM220A, FBN1, RAB14, PIEZO2, SLC2A12,
GPX8, STK17A, CASTOR1, UBE2Q2, ARMC8, JAM3, ATAD1, ZBED5, SEPTIN11, ANKRD50, PRR5L, SSUH2, KLHL9, PAX1, PKDREJ, NEK3, PCDHB10, MAN2A1, DPY19L3, RSPO2, QKI, COL21A1, PPP1R15B, FAR1, MARS1,
LATS1, ODR4, OGN, TCF7L2, ZBTB5, ZNF362, ST6GAL2, SLC9D1, ZNF184, ATP5PBP5, CLSTN2, ZNF260, OR10AE1P, CD164, KLHL4, ARHGEF2, C14orf39, CHRD, BMS1P16, HEMK2, RP11-310H4.6, RP11-278C7.1, PARVA, CCDC39, TLL1,
EIF1, ZFP69, MTNAP1, ZNF177, NHSL2, RANBP17, TIMP2, NR2C1, MYNN, ZNF655, USP25, LATS2, FBXO11, OLFML1, CNTNAP2, FAM8A1, PLCE1, HSFX1, TMEM168, PCDHA3, AFAP1, TOX, GABPA, HGSNAT, SLC35A1
